calcium ion transmembrane transport
Homo sapiens, Harmonizome dataset GO Biological Process Annotations 2023

A process in which a calcium ion is transported from one side of a membrane to the other by means of some agent such as a transporter or pore. (Gene Ontology, GO_0070588)

Link: http://amigo.geneontology.org/amigo/term/GO_0070588
Set type: biological process
Association: gene-biological process associations from curated gene annotations
Measurement: association by literature curation

Genes (81):
ANO6 ATP2A1 ATP2A2 ATP2A3 ATP2B1 ATP2B3 ATP2B4 ATP2C1 ATP2C2 CACNA1A CACNA1C CACNA1D CACNA1G CACNA1S CACNA2D1 CACNA2D4 CACNB1 CACNB3 CACNG1 CLU FKBP1A GAS6 GHITM GRIN1 GRIN2A
GRIN2B GRIN2C GRIN2D ITGAV LETM1 MCOLN1 MCOLN2 MCOLN3 MCU MCUB MCUR1 MICU1 MICU2 NALCN ORAI1 P2RX4 P2RX7 PKD1 PKD2 PMPCB RYR3 SLC24A1 SLC24A2 SLC24A3 SLC24A4
SLC24A5 SLC25A23 SLC35G1 SLC8A1 SLC8A2 SLC8A3 SLC8B1 SMDT1 TMCO1 TMEM165 TRPA1 TRPC1 TRPC3 TRPC4 TRPC4AP TRPC5 TRPC6 TRPM1 TRPM2 TRPM3 TRPM4 TRPM5 TRPM6 TRPM7 TRPM8
TRPV1 TRPV2 TRPV3 TRPV4 TRPV5 TRPV6
